# Calcification of Aortic Valve

Organism: Mus musculus
Source: Rat Genome Database disease ontology annotations
Evidence codes: EXP inferred from experiment; IEP expression pattern; IMP mutant phenotype; ISO sequence orthology

Genes annotated directly (11):
- Cd40lg (CD40 ligand): treatment, ISO PMID:24374105
- Hspd1 (heat shock protein 1 (chaperonin)): severity, ISO PMID:15120829
- Slc20a1 (solute carrier family 20, member 1): ISO from CTD PMID:23308213
- Pth (parathyroid hormone): disease progression, ISO PMID:22634235
- Ptpn1 (protein tyrosine phosphatase, non-receptor type 1): ISO PMID:35958694
- Ptgs2 (prostaglandin-endoperoxide synthase 2): IMP PMID:25722432 | disease progression, IEP PMID:25722432
- Trp53 (transformation related protein 53): EXP from CTD PMID:29358327; ISO from CTD PMID:29358327
- Dll4 (delta like canonical Notch ligand 4): ameliorates, IMP PMID:22699504
- Meis2 (Meis homeobox 2): ISO PMID:30594396
- Notch1 (notch 1): ISO from CTD PMID:16025100
- Akt1 (Akt serine/threonine kinase 1): ISO from CTD PMID:23308213

Further genes annotated to more specific terms (4):
Il6, Smad6, Enpp1, Tbx20

Identifier: DOID:9004397
Synonyms: aortic valve calcification; calcific aortic stenosis; calcific aortic valve disease; calcification of aortic valve
Parent terms: is a aortic valve stenosis; is a calcinosis
Child terms with annotated genes: aortic valve disease 1 (5)
